# GO0060323 head morphogenesis

Organism: Homo sapiens
Source: miEAA, miRWalk GO mature

microRNAs (10):
- hsa-miR-215-5p
- hsa-miR-335-5p
- hsa-miR-193b-3p
- hsa-miR-192-5p
- hsa-miR-1301-3p
- hsa-miR-1914-3p
- hsa-miR-186-5p
- hsa-miR-149-5p
- hsa-miR-615-3p
- hsa-miR-98-5p
